# positive regulation of vascular permeability (GO:0043117)

Organism: Mus musculus
Source: miEAA, GO Annotations mature

microRNAs (1):
mmu-miR-21a-5p
